Phenotype: resistance to chemicals: decreased (strontium dichloride)
Species: Saccharomyces cerevisiae S288C
Database: Saccharomyces Genome Database phenotype annotations
Parent terms: is a resistance to chemicals: decreased

Genes whose perturbation gives this phenotype (1):
- TLG2 (t-SNARE syntaxin TLG2): null, large-scale survey PMID:10407277
